# integrin cell surface interactions (II) (M1.1)

Organism: Homo sapiens
Source: Blood transcription modules (Li and others, 2014)

Genes (12):
- COL1A1 (collagen type I alpha 1 chain)
- COL1A2 (collagen type I alpha 2 chain)
- COL4A1 (collagen type IV alpha 1 chain)
- COL4A2 (collagen type IV alpha 2 chain)
- COL4A5 (collagen type IV alpha 5 chain)
- FBN1 (fibrillin 1)
- FN1 (fibronectin 1)
- LAMB1 (laminin subunit beta 1)
- LAMB2 (laminin subunit beta 2)
- LAMC1 (laminin subunit gamma 1)
- TNC (tenascin C)
- VWF (von Willebrand factor)
